Organism: Mus musculus
Source: MSigDB 2026.2.Mm, Mammalian Phenotype Ontology

Members (26):
Hoxa3, Vgll4, Ackr3, Tnf, Fgfrl1, Phc1, Adam19, Plce1, Ntf3, Kcnj8, Mus81, Egfr, Wrn, Cplane1, Invs, Hey2, Gata4, Nkx2-5, Klf3, Dnah11, Tfap2a, Adamts19, Sos1, Ntrk3, Galnt1,
Hbegf

Gene list: MP_SEMILUNAR_VALVE_STENOSIS
abnormal narrowing or constriction of either one or both of the semilunar valves
Exact source: MP:0031585
